cul2-ring ubiquitin ligase complex
Homo sapiens, Harmonizome dataset COMPARTMENTS Text-mining Protein Localization Evidence Scores

A ubiquitin ligase complex in which a cullin from the Cul2 subfamily and a RING domain protein form the catalytic core; substrate specificity is conferred by an elongin-BC adaptor and a SOCS/BC box protein. (Gene Ontology, GO_0031462)

Set type: cellular component
Association: protein-cellular component associations from automated text-mining of biomedical literature
Measurement: association by text-mining

Genes (32):
- ELOB (elongin B)
- ELOC (elongin C)
- CUL2 (cullin 2)
- VHL (von Hippel-Lindau tumor suppressor)
- RBX1 (ring-box 1)
- LRRC41 (leucine rich repeat containing 41)
- RNF25 (ring finger protein 25)
- SKP1 (S-phase kinase associated protein 1)
- CUL5 (cullin 5)
- HIF1A (hypoxia inducible factor 1 subunit alpha)
- CCT4 (chaperonin containing TCP1 subunit 4)
- EPAS1 (endothelial PAS domain protein 1)
- EGLN3 (egl-9 family hypoxia inducible factor 3)
- EGLN2 (egl-9 family hypoxia inducible factor 2)
- ELOA (elongin A)
- CDX2 (caudal type homeobox 2)
- LOXL1 (lysyl oxidase like 1)
- CDC34 (cell division cycle 34, ubiquitin conjugating enzyme)
- ITGA2 (integrin subunit alpha 2)
- HEY1 (hes related family bHLH transcription factor with YRPW motif 1)
- MRE11 (MRE11 double strand break repair nuclease)
- PDSS1 (decaprenyl diphosphate synthase subunit 1)
- SLC4A4 (solute carrier family 4 member 4)
- PRKN (parkin RBR E3 ubiquitin protein ligase)
- CUL1 (cullin 1)
- MMP8 (matrix metallopeptidase 8)
- MGAT5 (alpha-1,6-mannosylglycoprotein 6-beta-N-acetylglucosaminyltransferase)
- BTK (Bruton tyrosine kinase)
- GPI (glucose-6-phosphate isomerase)
- COX5A (cytochrome c oxidase subunit 5A)
- KITLG (KIT ligand)
- ACHE (acetylcholinesterase (Yt blood group))
